protein homodimerization activity
Saccharomyces cerevisiae S288C, Gene Ontology annotations

Binding to an identical protein to form a homodimer.

Identifier: GO:0042803
Parent terms: is a identical protein binding; is a protein dimerization activity
Aspect: molecular function
Evidence codes: IDA direct assay; IEA electronic annotation; IMP mutant phenotype; IPI physical interaction; ISS sequence or structural similarity

Genes annotated directly (16):
- ACC1 (acetyl-CoA carboxylase ACC1): enables, IMP PMID:15341732
- DCS1 (5'-(N(7)-methyl 5'-triphosphoguanosine)-(mRNA) diphosphatase): enables, IDA PMID:15240832; IDA PMID:16963086; IEA
- DCS2 (5'-(N(7)-methyl 5'-triphosphoguanosine)-(mRNA) diphosphatase): enables, IDA PMID:15240832; IEA
- DSK2 (ubiquitin domain-containing protein DSK2): enables, IDA (part of proteasome storage granule assembly) PMID:41673446
- GCN2 (serine/threonine-protein kinase GCN2): enables, IDA PMID:10983975; IDA PMID:9566889
- GSH2 (glutathione synthase): enables, IDA PMID:12467574
- HEM13 (coproporphyrinogen oxidase): enables, ISS
- HIF1 (Hif1p): enables, IPI with HIF1 PMID:27618665
- IMH1 (Imh1p): enables, IDA (part of protein targeting to Golgi apparatus; occurs in trans-Golgi network) PMID:22767516
- NUD1 (Nud1p): enables, IDA (part of mitotic spindle pole body organization; occurs in old mitotic spindle pole body) PMID:42384729
- SEC53 (phosphomannomutase SEC53): enables, IDA PMID:3288631
- SEI1 (seipin): enables, IDA PMID:41309574
- TPM2 (tropomyosin TPM2): enables, IDA PMID:7844152
- URM1 (ubiquitin-related modifier URM1): enables, IPI with URM1 PMID:18260097
- VPS4 (AAA family ATPase VPS4): enables, IDA PMID:16193069
- YEN1 (crossover junction endodeoxyribonuclease): enables, ISS

Genes annotated directly: enables, IEA (4):
- MGE1 (mitochondrial nucleotide exchange factor MGE1)
- GPD1 (glycerol-3-phosphate dehydrogenase (NAD(+)) GPD1)
- GPD2 (glycerol-3-phosphate dehydrogenase (NAD(+)) GPD2)
- TBF1 (Tbf1p)
